Organism: Homo sapiens
Source: Harmonizome dataset GeneRIF Biological Term Annotations
Set type: biological term
Association: gene-biological term associations from literature-supported statements describing functions of genes
Measurement: association by literature curation

Genes (7):
- AGL (amylo-alpha-1,6-glucosidase and 4-alpha-glucanotransferase)
- DVL2 (dishevelled segment polarity protein 2)
- EPM2A (EPM2A glucan phosphatase, laforin)
- NHLRC1 (NHL repeat containing E3 ubiquitin protein ligase 1)
- NNAT (neuronatin)
- PPP1R3C (protein phosphatase 1 regulatory subunit 3C)
- PPP1R3D (protein phosphatase 1 regulatory subunit 3D)

Gene set: lafora
